GO term: regulation of defense response to bacterium
Species: Arabidopsis thaliana
Database: Gene Ontology annotations
Description: Any process that modulates the frequency, rate or extent of defense response to bacterium.
Identifier: GO:1900424
Synonyms: regulation of defence response to bacteria; regulation of defence response to bacterium; regulation of defense response to bacteria
Parent terms: is a regulation of response to biotic stimulus; is a regulation of defense response; is a regulation of response to external stimulus
Regulates: regulates defense response to bacterium
Child terms with annotated genes: negative regulation of defense response to bacterium (17); positive regulation of defense response to bacterium (30)
Aspect: biological process
Evidence codes: IGI genetic interaction; IMP mutant phenotype

Genes annotated directly (10):
- AT5G44585 (uncharacterized protein): acts upstream of or within, IMP PMID:30715439
- BIK1 (botrytis-induced kinase1): involved in, IMP PMID:25522736
- EDR1 (Protein kinase superfamily protein): involved in, IMP PMID:16565218
- EPS1 (HXXXD-type acyl-transferase family protein): involved in, IMP PMID:19036031
- MAP3KA (mitogen-activated protein kinase kinase kinase 3): acts upstream of or within, IGI with MAPKKK5 PMID:29871986
- MAPKKK5 (mitogen-activated protein kinase kinase kinase 5): acts upstream of or within, IGI with MAP3KA PMID:29871986
- NPR1 (regulatory protein (NPR1)): involved in, IMP PMID:26269953
- PBL1 (PBS1-like 1): involved in, IMP PMID:25522736
- PFA-DSP4 (Phosphotyrosine protein phosphatases superfamily protein): acts upstream of or within, IMP PMID:22514699
- SAG21 (senescence-associated gene 21): involved in, IMP PMID:21736589

Further genes annotated to more specific terms (47):
AT4G13040, C2, AHL20, RLP51, CRH1, AT5G18650, AT3G09980, AT3G57710, JMJ14, AT1G10300, TXR1, EXT-like, AT1G26190, EXO70B2, RIN13, UVI4-LIKE, VPS34, AT5G48650, IOS1, AT5G65600, WRKY4, AT5G18610, PAD4, UVI4, AT5G62570,
ACD6, NTL9, IBS1, SARD1, AT1G33970, ATSBT5.2, AT3G28450, CPK28, AT5G25440, AT5G39670, FZL, NRP1, CRY1, HLECRK, UMAMIT36, SAG101, APK2A, EXO70H1, AT3G12620, RAD51D, CRT1, AT1G51090
